Triploidy
Homo sapiens, Enrichr library Rare Diseases AutoRIF ARCHS4 Predictions

Set type: genes associated with a disease
Resource: https://amp.pharm.mssm.edu/geneshot/

Genes (200):
PRRC2A, MYO9B, USP19, TGOLN2, ABCD1, TMEM127, SUPT6H, ZNF592, ZNF710, MAPKAPK2, CTDSP2, ISY1-RAB43, ARHGEF11, HDAC7, TCIRG1, SYMPK, PNPLA6, APH1A, MGAT1, PPP1R12C, STK40, CMTR1, MED25, CIC, ELF4,
DNM2, TRIP12, NBEAL2, CLCN7, AP5B1, AKT1, GNAI2, ENGASE, UBR4, PLXNB2, PHRF1, ADAR, KHNYN, EIF4G1, KLF13, TLN1, NCOR2, BLTP2, ANXA11, HTT, TEP1, MAN2B1, CPSF7, LRP5, GRK2,
EML3, SLC39A7, SLC4A2, SUN2, SRCAP, MAP3K3, PARP4, SBF1, SCAF1, ZSWIM8, ZNF865, ATXN7L3, PRKACA, HNRNPUL1, WDTC1, GCN1, GAK, SEC61A1, GNB2, MINK1, CNOT1, FLII, CHPF2, CHST15, WDR1,
TRRAP, UPF1, FURIN, PPP6R2, WDR81, KDM5C, VASP, RPS6KA1, XAB2, PTBP1, ACIN1, INF2, CAPNS1, TMBIM1, ESRRA, IGF2R, CNOT3, INPPL1, HIRA, SEPTIN9, GATAD2A, ARHGEF18, RAB5C, PRKCD, ATXN2L,
SRRM2, CHMP4B, FAM120A, FAM53B, STAT6, UNC93B1, CLUH, CERS2, SDF4, HCFC1, FBRS, SBNO2, RAB35, PBX2, ADIPOR2, EPHX1, RRBP1, TYK2, SEC16A, PPP6R1, NOP9, PACSIN2, ARAP1, H6PD, ARHGEF2,
TFE3, TATDN2, PICALM, MAP3K11, MYH9, KLF16, TNFRSF1A, SF1, KIAA2013, CCDC71, USF2, AP3D1, NUCB1, LENG8, OGFR, FOXO4, PRPF8, TAOK2, TGFB1, NFE2L1, DIDO1, SART1, KDM2A, DCAF15, GANAB,
DIAPH1, MOGS, CSNK1G2, GRAMD4, NADK, ANO6, TRIM25, TBC1D2B, SH3BP5L, ANAPC2, CABIN1, HNRNPL, BAG6, REXO1, IL13RA1, ASXL1, NELFB, P4HB, CLASRP, EHBP1L1, TRAPPC10, LAMP1, ESYT2, CCAR2, LRCH4,
RAPGEF1, ERF, SH3BP1, U2AF2, DENND4B, INTS1, DDX17, NPLOC4, RXRA, SLC38A10, TM9SF4, HDLBP, PXN, SZRD1, SP1, SMG5, MGAT4B, ABCC1, CTDSP1, LRP10, TMEM259, LASP1, PCNX3, ZDHHC5, SLC12A7
